Organism: Rattus norvegicus
Source: miEAA, GO Annotations indirect mature

microRNAs (1):
- rno-miR-195-5p

microRNA set: positive regulation of G protein-coupled receptor signaling pathway (GO:0045745)
